microRNA set: COPII vesicle coating (GO:0048208)
Species: Homo sapiens
Database: miEAA, GO Annotations indirect mature

microRNAs (410):
hsa-miR-6878-5p, hsa-miR-6769b-3p, hsa-miR-372-3p, hsa-miR-4533, hsa-miR-1245b-3p, hsa-miR-4685-3p, hsa-miR-6849-3p, hsa-miR-6867-3p, hsa-miR-641, hsa-miR-6129, hsa-miR-6086, hsa-miR-3666, hsa-miR-302a-3p, hsa-miR-1285-3p, hsa-miR-30e-5p, hsa-miR-542-3p, hsa-miR-766-3p, hsa-miR-4268, hsa-miR-6133, hsa-miR-4723-3p, hsa-miR-30b-5p, hsa-miR-5584-5p, hsa-miR-3689a-3p, hsa-miR-378a-5p, hsa-miR-3617-5p,
hsa-miR-4265, hsa-miR-6759-5p, hsa-miR-192-5p, hsa-miR-432-5p, hsa-miR-4433a-3p, hsa-miR-3613-3p, hsa-miR-1910-3p, hsa-miR-4524b-5p, hsa-miR-3916, hsa-miR-4275, hsa-miR-6895-3p, hsa-miR-4768-3p, hsa-miR-6779-5p, hsa-miR-6513-5p, hsa-miR-4793-3p, hsa-miR-1265, hsa-miR-329-3p, hsa-miR-491-5p, hsa-miR-520a-3p, hsa-miR-196a-3p, hsa-miR-15a-5p, hsa-miR-6873-3p, hsa-miR-646, hsa-miR-6804-5p, hsa-miR-1288-5p,
hsa-miR-561-3p, hsa-miR-4270, hsa-miR-769-3p, hsa-miR-141-3p, hsa-miR-651-3p, hsa-miR-6737-5p, hsa-miR-4425, hsa-miR-6780b-3p, hsa-miR-6884-5p, hsa-miR-373-3p, hsa-miR-203a-3p, hsa-miR-4296, hsa-miR-219b-3p, hsa-miR-20b-5p, hsa-miR-3177-5p, hsa-miR-301b-3p, hsa-miR-4252, hsa-miR-8063, hsa-miR-520c-3p, hsa-miR-6845-3p, hsa-miR-197-3p, hsa-miR-211-3p, hsa-miR-4762-5p, hsa-miR-3942-3p, hsa-miR-4682,
hsa-miR-661, hsa-miR-5003-5p, hsa-miR-3622a-3p, hsa-miR-6840-3p, hsa-miR-3151-5p, hsa-miR-3612, hsa-miR-365a-3p, hsa-miR-4797-5p, hsa-miR-302e, hsa-miR-30d-5p, hsa-miR-6860, hsa-miR-6754-5p, hsa-miR-130b-3p, hsa-miR-3613-5p, hsa-miR-1225-3p, hsa-miR-7-5p, hsa-miR-17-5p, hsa-miR-6875-5p, hsa-miR-6793-3p, hsa-miR-3122, hsa-miR-4480, hsa-miR-6855-5p, hsa-miR-6769b-5p, hsa-miR-5197-3p, hsa-miR-454-3p,
hsa-miR-6853-3p, hsa-miR-4469, hsa-miR-7162-3p, hsa-miR-219a-2-3p, hsa-miR-7111-3p, hsa-miR-6769a-5p, hsa-miR-658, hsa-miR-7110-3p, hsa-miR-608, hsa-miR-6089, hsa-miR-3672, hsa-miR-3689d, hsa-miR-6739-5p, hsa-miR-379-5p, hsa-miR-4664-5p, hsa-miR-217-5p, hsa-miR-612, hsa-miR-759, hsa-miR-519b-3p, hsa-miR-4478, hsa-miR-4519, hsa-miR-5571-5p, hsa-miR-149-3p, hsa-miR-519a-3p, hsa-miR-1224-5p,
hsa-miR-3158-5p, hsa-miR-924, hsa-miR-450a-1-3p, hsa-miR-7113-3p, hsa-miR-890, hsa-miR-222-3p, hsa-miR-6772-3p, hsa-miR-1233-3p, hsa-miR-27b-3p, hsa-miR-607, hsa-miR-6516-5p, hsa-miR-520d-3p, hsa-miR-30c-5p, hsa-miR-1252-5p, hsa-miR-2113, hsa-miR-6734-3p, hsa-miR-6883-5p, hsa-miR-4474-3p, hsa-miR-30b-3p, hsa-miR-4457, hsa-let-7a-5p, hsa-miR-603, hsa-miR-1266-5p, hsa-miR-4451, hsa-miR-301a-3p,
hsa-miR-6859-5p, hsa-miR-627-5p, hsa-miR-514b-5p, hsa-miR-548o-3p, hsa-miR-340-5p, hsa-miR-6864-3p, hsa-miR-4524a-5p, hsa-miR-4705, hsa-miR-8073, hsa-miR-200a-3p, hsa-miR-539-3p, hsa-miR-3689c, hsa-miR-6511a-5p, hsa-miR-497-5p, hsa-miR-544b, hsa-miR-424-5p, hsa-miR-4259, hsa-miR-449b-3p, hsa-miR-3529-5p, hsa-miR-1266-3p, hsa-miR-16-5p, hsa-miR-6500-3p, hsa-miR-362-3p, hsa-miR-3064-3p, hsa-miR-377-5p,
hsa-miR-939-3p, hsa-miR-6834-5p, hsa-miR-21-5p, hsa-miR-6747-5p, hsa-miR-6799-5p, hsa-miR-4801, hsa-miR-4693-5p, hsa-miR-6731-5p, hsa-miR-4780, hsa-miR-3622b-3p, hsa-miR-8085, hsa-miR-3128, hsa-miR-4447, hsa-miR-5572, hsa-miR-7160-5p, hsa-miR-6808-5p, hsa-miR-3153, hsa-miR-1273h-5p, hsa-miR-6127, hsa-miR-6796-5p, hsa-miR-107, hsa-miR-219a-1-3p, hsa-miR-144-3p, hsa-miR-1205, hsa-miR-591,
hsa-miR-4448, hsa-miR-4668-3p, hsa-miR-130a-3p, hsa-miR-3692-3p, hsa-miR-342-5p, hsa-miR-571, hsa-miR-6893-5p, hsa-miR-4728-5p, hsa-miR-3125, hsa-miR-30a-5p, hsa-miR-302d-3p, hsa-miR-3189-3p, hsa-miR-887-5p, hsa-miR-1184, hsa-miR-3977, hsa-miR-5586-3p, hsa-miR-623, hsa-miR-4287, hsa-miR-4646-3p, hsa-miR-744-5p, hsa-miR-186-3p, hsa-miR-30c-1-3p, hsa-miR-6884-3p, hsa-miR-4518, hsa-miR-28-5p,
hsa-miR-4786-5p, hsa-miR-4650-3p, hsa-miR-1271-5p, hsa-miR-4699-3p, hsa-miR-25-3p, hsa-miR-6742-5p, hsa-miR-650, hsa-miR-4295, hsa-miR-140-3p, hsa-miR-496, hsa-miR-5590-3p, hsa-miR-148b-3p, hsa-miR-6757-5p, hsa-miR-383-3p, hsa-miR-25-5p, hsa-miR-4433b-5p, hsa-miR-96-5p, hsa-miR-3120-3p, hsa-miR-4510, hsa-miR-1-3p, hsa-miR-6501-3p, hsa-miR-6807-5p, hsa-miR-1323, hsa-miR-4694-3p, hsa-miR-940,
hsa-miR-4691-3p, hsa-miR-4514, hsa-miR-4536-5p, hsa-miR-99a-5p, hsa-miR-6812-5p, hsa-miR-511-3p, hsa-miR-499a-5p, hsa-miR-20a-5p, hsa-miR-450b-3p, hsa-miR-6780a-5p, hsa-miR-208b-3p, hsa-miR-877-3p, hsa-let-7b-5p, hsa-miR-4303, hsa-miR-503-5p, hsa-miR-26b-5p, hsa-miR-4710, hsa-miR-6507-5p, hsa-miR-597-3p, hsa-miR-125b-2-3p, hsa-miR-18a-5p, hsa-miR-4477a, hsa-miR-4452, hsa-miR-4302, hsa-miR-103a-3p,
hsa-miR-4651, hsa-miR-3614-5p, hsa-miR-6819-5p, hsa-miR-493-3p, hsa-miR-10b-3p, hsa-miR-183-5p, hsa-miR-218-5p, hsa-miR-6732-3p, hsa-miR-602, hsa-miR-106a-5p, hsa-miR-590-3p, hsa-miR-596, hsa-miR-4764-5p, hsa-miR-302c-3p, hsa-miR-124-3p, hsa-miR-92a-1-5p, hsa-miR-17-3p, hsa-miR-6847-3p, hsa-miR-4443, hsa-miR-1200, hsa-miR-4502, hsa-miR-5047, hsa-miR-3913-5p, hsa-miR-215-5p, hsa-miR-3120-5p,
hsa-miR-186-5p, hsa-miR-4713-3p, hsa-miR-106b-5p, hsa-miR-8485, hsa-miR-892c-3p, hsa-miR-532-5p, hsa-miR-15b-5p, hsa-miR-5089-5p, hsa-miR-6817-3p, hsa-miR-1301-3p, hsa-miR-6873-5p, hsa-miR-6134, hsa-miR-638, hsa-miR-670-5p, hsa-miR-593-5p, hsa-miR-208a-3p, hsa-miR-485-5p, hsa-miR-3689b-3p, hsa-miR-6499-3p, hsa-miR-4668-5p, hsa-miR-1206, hsa-miR-6512-3p, hsa-miR-4330, hsa-miR-6733-5p, hsa-miR-4722-5p,
hsa-miR-513b-5p, hsa-miR-604, hsa-miR-302f, hsa-miR-10a-5p, hsa-miR-769-5p, hsa-miR-4649-3p, hsa-miR-5681a, hsa-miR-6785-5p, hsa-miR-4692, hsa-miR-4324, hsa-miR-526b-3p, hsa-miR-6720-5p, hsa-miR-510-5p, hsa-miR-3183, hsa-miR-193b-3p, hsa-miR-4279, hsa-miR-6889-3p, hsa-miR-339-5p, hsa-miR-760, hsa-miR-1914-5p, hsa-miR-6130, hsa-miR-520b-3p, hsa-miR-4698, hsa-miR-3187-5p, hsa-miR-342-3p,
hsa-miR-4731-3p, hsa-miR-4635, hsa-miR-1827, hsa-miR-212-5p, hsa-miR-6762-3p, hsa-miR-6078, hsa-miR-7977, hsa-miR-195-5p, hsa-miR-6765-3p, hsa-miR-519d-3p, hsa-miR-7158-5p, hsa-miR-5010-3p, hsa-miR-513c-5p, hsa-miR-665, hsa-miR-3170, hsa-miR-452-5p, hsa-miR-7156-3p, hsa-miR-6728-5p, hsa-miR-615-3p, hsa-miR-6788-5p, hsa-miR-519c-3p, hsa-miR-221-5p, hsa-miR-1227-3p, hsa-miR-6515-5p, hsa-miR-205-3p,
hsa-miR-548as-3p, hsa-miR-4796-3p, hsa-miR-3192-5p, hsa-miR-4441, hsa-miR-548ah-5p, hsa-miR-647, hsa-miR-4322, hsa-miR-16-1-3p, hsa-miR-30c-2-3p, hsa-miR-873-3p, hsa-miR-5192, hsa-miR-18a-3p, hsa-miR-455-3p, hsa-miR-583, hsa-miR-7854-3p, hsa-miR-93-5p, hsa-miR-6851-5p, hsa-miR-4472, hsa-miR-520e-3p, hsa-miR-3609, hsa-miR-92a-3p, hsa-miR-3126-5p, hsa-miR-4676-3p, hsa-miR-302b-3p, hsa-miR-142-5p,
hsa-miR-221-3p, hsa-miR-508-5p, hsa-miR-5189-5p, hsa-miR-3123, hsa-miR-6838-5p, hsa-miR-7106-5p, hsa-miR-3148, hsa-miR-3929, hsa-miR-7703, hsa-miR-485-3p
